Organism: Rattus norvegicus
Source: Gene Ontology annotations
Aspect: cellular component
Evidence codes: IBA biological aspect of ancestor; IEA electronic annotation; ISO sequence orthology; ISS sequence or structural similarity

Genes annotated directly (4):
- Pex6 (peroxisomal biogenesis factor 6): located in, ISS; IEA; ISO
- Ush1g (USH1 protein network component sans): is active in, IBA | located in, IEA; ISO
- Rp1 (RP1, axonemal microtubule associated): located in, IEA; ISO
- Cfap410 (cilia and flagella associated protein 410): located in, IEA; ISO

Genes annotated directly: located in, ISO (4):
Atp1a4 Fam161a Ift52 Sdccag8

Further genes annotated to more specific terms (119):
Abca4, Adgrv1, Ahi1, Alpk1, Ank3, Arl3, Arr3, Bbs4, Bbs7, Bsg, Cacna1f, Cdc50a, Cdhr1, Cep250, Cep290, Cerkl, Cetn1, Cetn2, Cetn3, Cib2, Cnga1, Cnga3, Cngb1, Cngb3, Crb1,
Gnat1, Gnat2, Gnat3, Gnb1, Gnb3, Gnb5, Gngt1, Grk1, Guca1a, Guca1b, Gucy2e, Gucy2f, Hnf1a, Ift122, Ift140, Ift20, Ift57, Ift88, Impg1, Inha, Iqcb1, Kiaa1549, Kif17, Kif3a, Kifap3,
Lca5, Lyar, Magi2, Mak, Map1a, Map1b, Mertk, Myo3b, Myo5a, Myo7a, Myrip, Nphp1, Nphp4, Nup42, Ocrl, Opn1mw, Opn1sw, Opn3, Opn5, Pcare, Pcdh15, Pdc, Pde6a, Pde6b, Pde6c,
Pde6d, Pde6g, Pde6h, Phlpp2, Pip4k2a, Prcd, Prkca, Prom1, Prph, Prph2, Ptgs1, Ptprk, Rab27a, Rab37, Rapgef4, Rd3, Rgs9, Rgs9bp, Rho, Rom1, Rp1l1, Rpgr, Rpgrip1, Rpgrip1l, Sag,
Septin2, Shank2, Slc24a1, Slc24a2, Slc24a4, Spata7, Sptbn5, Stx3, Tbcc, Tmem237, Topors, Tsga10ip, Ttc8, Tulp1, Ush1c, Ush2a, Vcan, Wdr19, Whrn

GO term: photoreceptor cell cilium
A specialised 9+0 non-motile cilium found in photoreceptor cells. A ciliary transition zone called 'photoreceptor connecting cilium' links the photoreceptor outer segment to the inner segment.
Identifier: GO:0097733
Synonyms: photoreceptor cilium
Parent terms: is a neuron projection; is a 9+0 non-motile cilium
Child terms with annotated genes: photoreceptor outer segment (99); photoreceptor connecting cilium (46)
